# superpathway of purine nucleotide salvage

Organism: Homo sapiens
Source: HumanCyc, ConsensusPathDB

Genes (59):
- ADA (adenosine deaminase)
- ADK (adenosine kinase)
- ADSL (adenylosuccinate lyase)
- ADSS1 (adenylosuccinate synthase 1)
- ADSS2 (adenylosuccinate synthase 2)
- AK1 (adenylate kinase 1)
- AK2 (adenylate kinase 2)
- AK3 (adenylate kinase 3)
- AK4 (adenylate kinase 4)
- AK5 (adenylate kinase 5)
- AK7 (adenylate kinase 7)
- AK8 (adenylate kinase 8)
- APRT (adenine phosphoribosyltransferase)
- ATP5F1A (ATP synthase F1 subunit alpha)
- ATP5F1B (ATP synthase F1 subunit beta)
- ATP5F1C (ATP synthase F1 subunit gamma)
- ATP5F1D (ATP synthase F1 subunit delta)
- ATP5F1E (ATP synthase F1 subunit epsilon)
- ATP5F1EP2 (ATP synthase F1 subunit epsilon pseudogene 2)
- ATP5ME (ATP synthase membrane subunit e)
- ATP5MF (ATP synthase membrane subunit f)
- ATP5MG (ATP synthase membrane subunit g)
- ATP5MGL (ATP synthase membrane subunit g like)
- ATP5PB (ATP synthase peripheral stalk-membrane subunit b)
- ATP5PD (ATP synthase peripheral stalk subunit d)
- ATP6V0A1 (ATPase H+ transporting V0 subunit a1)
- ATP6V0B (ATPase H+ transporting V0 subunit b)
- ATP6V0C (ATPase H+ transporting V0 subunit c)
- ATP6V0D1 (ATPase H+ transporting V0 subunit d1)
- ATP6V0E1 (ATPase H+ transporting V0 subunit e1)
- ATP6V1A (ATPase H+ transporting V1 subunit A)
- ATP6V1B2 (ATPase H+ transporting V1 subunit B2)
- ATP6V1C1 (ATPase H+ transporting V1 subunit C1)
- ATP6V1D (ATPase H+ transporting V1 subunit D)
- ATP6V1E1 (ATPase H+ transporting V1 subunit E1)
- ATP6V1F (ATPase H+ transporting V1 subunit F)
- ATP6V1G1 (ATPase H+ transporting V1 subunit G1)
- ATP6V1H (ATPase H+ transporting V1 subunit H)
- DMAC2L (distal membrane arm assembly component 2 like)
- GMPS (guanosine monophosphate synthase)
- GUK1 (guanylate kinase 1)
- HPRT1 (hypoxanthine phosphoribosyltransferase 1)
- IMPDH1 (inosine monophosphate dehydrogenase 1)
- IMPDH2 (inosine monophosphate dehydrogenase 2)
- MT-ATP6 (mitochondrially encoded ATP synthase 6)
- MT-ATP8 (mitochondrially encoded ATP synthase 8)
- NME1 (NME/NM23 nucleoside diphosphate kinase 1)
- NME1-NME2 (NME1-NME2 readthrough)
- NME2 (NME/NM23 nucleoside diphosphate kinase 2)
- NME2P1 (NME2 pseudogene 1)
- NME3 (NME/NM23 nucleoside diphosphate kinase 3)
- NME4 (NME/NM23 nucleoside diphosphate kinase 4)
- NME5 (NME/NM23 family member 5)
- NME6 (NME/NM23 nucleoside diphosphate kinase 6)
- NME7 (NME/NM23 family member 7)
- PNP (purine nucleoside phosphorylase)
- RRM1 (ribonucleotide reductase catalytic subunit M1)
- RRM2 (ribonucleotide reductase regulatory subunit M2)
- RRM2B (ribonucleotide reductase regulatory TP53 inducible subunit M2B)
